Organism: Homo sapiens
Source: Enrichr library PhenGenI Association 2021
Set type: genes mapped to variants associated with a trait
Resource: https://www.ncbi.nlm.nih.gov/gap/phegeni

Genes (174):
SMLR1, LINC01492, LOC101928933, BASP1, BDP1P, PNPLA3, LMO3, BET1, WNT4, GPX1P2, RPL21P99, SPINK1, ATXN7L3B, HNRNPA1P20, FZD10, TENM2, JPH1, OR7K1P, GMDS, C8orf34, FAM216B, GCN1, RPL18P8, MIR4532, WBP1L,
MNS1, ST13P20, CYLC2, PLEK, HYLS1, MEI1, LINC00536, LDAH, DPP6, HMGB1P29, RPS3AP32, RAB35, RPSAP35, RGS17, TTC14, RAD17P1, ADH5P2, LOC101929710, LOXL4, MRC1, POLD2P1, ROBO1, TTLL7, GRIA1, LOC101929060,
SKP1P2, CADM1, LINC00276, MIR4458, ZNF608, COLGALT1, OSBPL7, FTH1P10, FGF12, CD24P2, MIR4418, ACMSD, LRP12, ENC1, RABL3, SCGB3A2, SERPINF2, CCT7P2, CHL1, ST6GALNAC3, PIEZO2, TEX9, HMGB1P18, NDST3, LINC00469,
PLCB1, SEMA5A, ANGPT1, SERPINE2, COL1A2, SNORA70C, ADAMTS9, PTPRD, SCRN2, NXPH1, CDV3, RPL32P9, TMCO5A, B3GAT2, METTL21C, ICOS, BFSP2-AS1, RFX7, EIF4A1P1, GOT1, PAK5, RPL23P9, CYCSP42, PYROXD2, HMGB3P25,
RNA5SP173, MYRIP, DSTNP5, PUS3, MARK2P12, RNA5SP291, LRATD1, GTSCR1, CBLN2, MECOM, FBXO33, EEPD1, AHR, HNRNPA1P24, CCDC91, GAPDHP36, NMNAT2, FKBP1C, KCNH4, FBXO48, CELF2, ASTN2, RPS9P3, CTNNA1P1, SLC2A9,
KLF12, RPL21P43, SLC30A8, KHDRBS2, NDUFA8, NPM1P28, MIR1269A, LRFN5, TMEM200A, CTNNA3, CYB5AP5, GALNT13, GUSBP8, ARF4P5, LINC00290, MRGPRF-AS1, FAM124B, OVCH2, HPSE2, SPRED1, TRPS1, TNFSF11, LINC01029, CCSER1, RNA5SP356,
PCP4, ARHGEF28, LRRC27, RAB38, RPL6P10, HSPD1P19, THSD7B, KCNN3, RPL7AP56, NRIP1, TGFB2, LOC90768, ACTR3B, PTHLH, SHISA5, KCNC2, HMGN1P15, GBE1, OTUD7B, IGF2R, NT5C3AP1, RPL35AP22, RPL38, PATE4

Gene set: Aspartate Aminotransferases
